Organism: Homo sapiens
Source: miEAA, GO Annotations indirect mature

microRNAs (55):
- hsa-miR-106b-5p
- hsa-miR-1207-5p
- hsa-miR-1247-3p
- hsa-miR-129-5p
- hsa-miR-1538
- hsa-miR-17-5p
- hsa-miR-1827
- hsa-miR-183-5p
- hsa-miR-192-5p
- hsa-miR-215-5p
- hsa-miR-216b-3p
- hsa-miR-222-3p
- hsa-miR-26b-5p
- hsa-miR-3141
- hsa-miR-3184-5p
- hsa-miR-329-3p
- hsa-miR-339-5p
- hsa-miR-362-3p
- hsa-miR-376a-3p
- hsa-miR-382-5p
- hsa-miR-3941
- hsa-miR-3960
- hsa-miR-423-5p
- hsa-miR-4285
- hsa-miR-4433b-5p
- hsa-miR-4467
- hsa-miR-4508
- hsa-miR-4632-3p
- hsa-miR-466
- hsa-miR-4672
- hsa-miR-4724-3p
- hsa-miR-4745-3p
- hsa-miR-4763-3p
- hsa-miR-4767
- hsa-miR-4779
- hsa-miR-4789-3p
- hsa-miR-485-5p
- hsa-miR-486-3p
- hsa-miR-5090
- hsa-miR-603
- hsa-miR-6077
- hsa-miR-610
- hsa-miR-6132
- hsa-miR-6721-5p
- hsa-miR-6727-5p
- hsa-miR-6753-5p
- hsa-miR-6775-5p
- hsa-miR-6789-3p
- hsa-miR-6825-5p
- hsa-miR-6832-3p
- hsa-miR-6836-5p
- hsa-miR-7106-5p
- hsa-miR-765
- hsa-miR-8072
- hsa-miR-8485

microRNA set: distal axon (GO:0150034)
